Organism: Homo sapiens
Source: miEAA, miRWalk GO mature

microRNAs (130):
hsa-let-7a-5p, hsa-let-7b, hsa-let-7b-5p, hsa-let-7c-5p, hsa-let-7e-5p, hsa-let-7i-5p, hsa-miR-1-3p, hsa-miR-100-5p, hsa-miR-103a-3p, hsa-mir-106a, hsa-miR-106a-5p, hsa-mir-106b, hsa-miR-106b-3p, hsa-miR-106b-5p, hsa-miR-107, hsa-miR-10a-5p, hsa-miR-10b-5p, hsa-miR-122-5p, hsa-miR-1229-3p, hsa-miR-124-3p, hsa-miR-125a-5p, hsa-miR-125b-5p, hsa-miR-126-3p, hsa-miR-126-5p, hsa-miR-1260b,
hsa-miR-128-3p, hsa-miR-130b-3p, hsa-miR-130b-5p, hsa-miR-132-3p, hsa-miR-133b, hsa-miR-141-3p, hsa-miR-144-3p, hsa-miR-145-5p, hsa-miR-146a-5p, hsa-miR-148a-3p, hsa-miR-148b-3p, hsa-miR-149-5p, hsa-miR-150-5p, hsa-miR-155-5p, hsa-miR-15a-5p, hsa-miR-15b-3p, hsa-miR-15b-5p, hsa-miR-16-5p, hsa-miR-17-5p, hsa-miR-181a-5p, hsa-miR-181b-5p, hsa-miR-183-5p, hsa-miR-186-5p, hsa-miR-18a-3p, hsa-miR-18a-5p,
hsa-miR-1914-5p, hsa-miR-192-5p, hsa-miR-193b-3p, hsa-miR-194-5p, hsa-miR-19a-3p, hsa-miR-19b-3p, hsa-miR-200c-3p, hsa-miR-203a-3p, hsa-miR-204-5p, hsa-miR-20a-5p, hsa-miR-21-5p, hsa-miR-210-3p, hsa-miR-214-3p, hsa-miR-215-5p, hsa-miR-216a-5p, hsa-miR-217-5p, hsa-miR-218-5p, hsa-miR-22-3p, hsa-miR-221-3p, hsa-miR-222-3p, hsa-miR-224-5p, hsa-miR-23a-3p, hsa-miR-23b-3p, hsa-miR-24-3p, hsa-miR-25-3p,
hsa-miR-26a-5p, hsa-miR-26b-5p, hsa-miR-27a-3p, hsa-miR-27b-3p, hsa-miR-296-3p, hsa-miR-29a-3p, hsa-miR-29b-3p, hsa-miR-30a-5p, hsa-miR-30b-5p, hsa-miR-31-5p, hsa-miR-320a-3p, hsa-miR-324-3p, hsa-miR-324-5p, hsa-miR-328-3p, hsa-miR-331-3p, hsa-miR-335-5p, hsa-miR-340-5p, hsa-miR-342-5p, hsa-miR-346, hsa-miR-34a-5p, hsa-miR-361-5p, hsa-miR-362-3p, hsa-miR-375-3p, hsa-miR-3928-3p, hsa-miR-421,
hsa-miR-423-3p, hsa-miR-423-5p, hsa-miR-424-5p, hsa-miR-449a, hsa-miR-449b-5p, hsa-miR-455-3p, hsa-miR-484, hsa-miR-489-3p, hsa-miR-494-3p, hsa-miR-503-5p, hsa-miR-519a-3p, hsa-miR-519c-3p, hsa-miR-519d-3p, hsa-miR-562, hsa-miR-615-3p, hsa-miR-624-5p, hsa-miR-628-3p, hsa-miR-652-3p, hsa-miR-7-5p, hsa-miR-744-5p, hsa-miR-760, hsa-miR-769-5p, hsa-miR-877-3p, hsa-miR-877-5p, hsa-miR-9-5p,
hsa-miR-92a-3p, hsa-miR-93-3p, hsa-miR-93-5p, hsa-miR-935, hsa-miR-98-5p

microRNA set: GO0004725 protein tyrosine phosphatase activity
